Organism: Caenorhabditis elegans
Source: WormBase phenotype annotations

Genes whose perturbation gives this phenotype (5):
- che-1 (C2H2-type domain-containing protein;Transcription factor che-1): (allele) WBPaper00031959
- odr-1 (guanylate cyclase): (allele) WBPaper00001786
- osm-3 (Osmotic avoidance abnormal protein 3): (allele) WBPaper00031959
- tax-2 (Cyclic nucleotide-binding domain-containing protein): (allele) WBPaper00031959
- tax-4 (Cyclic nucleotide-gated channel): (allele) WBPaper00031959

Phenotype: sodium acetate chemotaxis defective
Failure in directed movement in response to sodium acetate. In C. elegans, sodium acetate is an attractant. Sodium acetate has also subsequently been used to assay for Na+ attraction in C. elegans.
Identifier: WBPhenotype:0001442
Parent terms: is a aqueous positive chemotaxis defective; is a sodium acetate chemotaxis variant
